oocyte differentiation
Rattus norvegicus, Gene Ontology annotations

The process in which a relatively unspecialized immature germ cell acquires the specialized features of a mature female gamete.

Identifier: GO:0009994
Synonyms: oocyte cell differentiation
Parent terms: is a developmental process involved in reproduction; is a cell differentiation; part of oogenesis
Child terms with annotated genes: oocyte development (55)
Aspect: biological process
Evidence codes: IEA electronic annotation; ISO sequence orthology

Genes annotated directly (4):
- Lgr5 (leucine rich repeat containing G protein coupled receptor 5): acts upstream of or within, ISO
- Npm2 (nucleophosmin/nucleoplasmin 2): involved in, ISO
- Sohlh1 (spermatogenesis and oogenesis specific basic helix-loop-helix 1): involved in, IEA; ISO
- Sohlh2 (spermatogenesis and oogenesis specific basic helix-loop-helix 2): acts upstream of or within, ISO | involved in, ISO

Further genes annotated to more specific terms (55):
- Asb7 (ankyrin repeat and SOCS box-containing 7)
- Atm (ATM serine/threonine kinase)
- Bcas2 (BCAS2, pre-mRNA processing factor)
- Bcl2 (BCL2, apoptosis regulator)
- Brca2 (BRCA2, DNA repair associated)
- Ccnb1 (cyclin B1)
- Cdc25b (cell division cycle 25B)
- Cdk1 (cyclin-dependent kinase 1)
- Ctnnb1 (catenin beta 1)
- Dazl (deleted in azoospermia-like)
- Dcaf13 (DDB1 and CUL4 associated factor 13)
- Dmc1 (DNA meiotic recombinase 1)
- Dmrt1 (doublesex and mab-3 related transcription factor 1)
- Edn1 (endothelin 1)
- Ednra (endothelin receptor type A)
- Ereg (epiregulin)
- Ezhip (EZH inhibitory protein)
- Fancb (FA complementation group B)
- Fbxo5 (F-box protein 5)
- Foxo3 (forkhead box O3)
- Gdf9 (growth differentiation factor 9)
- Inhbb (inhibin subunit beta B)
- Insl3 (insulin-like 3)
- Kmt2d (lysine methyltransferase 2D)
- Lsm14b (LSM family member 14B)
- Meioc (meiosis specific with coiled-coil domain)
- Mos (MOS proto-oncogene, serine/threonine kinase)
- Mxd3 (Max dimerization protein 3)
- Nppc (natriuretic peptide C)
- Npr2 (natriuretic peptide receptor 2)
- Pabpc1l (poly(A) binding protein, cytoplasmic 1-like)
- Pde3a (phosphodiesterase 3A)
- Pld6 (phospholipase D family, member 6)
- Ptk2b (protein tyrosine kinase 2 beta)
- Rab24 (RAB24, member RAS oncogene family)
- Rec8 (REC8 meiotic recombination protein)
- Rps6ka2 (ribosomal protein S6 kinase A2)
- Rxfp2 (relaxin family peptide receptor 2)
- Tdrd5 (tudor domain containing 5)
- Tdrd6 (tudor domain containing 6)
- Tdrd7 (tudor domain containing 7)
- Trip13 (thyroid hormone receptor interactor 13)
- Tut4 (terminal uridylyl transferase 4)
- Tut7 (terminal uridylyl transferase 7)
- Washc1 (WASH complex subunit 1)
- Washc5 (WASH complex subunit 5)
- Wnt4 (Wnt family member 4)
- Ybx2 (Y box binding protein 2)
- Ythdc2 (YTH N6-methyladenosine RNA binding protein C2)
- Ythdf2 (YTH N6-methyladenosine RNA binding protein F2)
- Zar1 (zygote arrest 1)
- Zar1l (zygote arrest 1-like)
- Zfx (zinc finger protein X-linked)
- Zglp1 (zinc finger, GATA-like protein 1)
- Zp3 (zona pellucida glycoprotein 3)
